Organism: Canis lupus familiaris
Source: Gene Ontology annotations
Aspect: biological process
Evidence codes: IBA biological aspect of ancestor; IEA electronic annotation; ISS sequence or structural similarity

Genes annotated directly (4):
- AQP4 (aquaporin 4): involved in, IEA
- CLN3 (CLN3 lysosomal/endosomal transmembrane protein, battenin): involved in, IEA; ISS
- AQP11 (aquaporin 11): involved in, IBA; IEA
- AQP1 (aquaporin 1): involved in, ISS; IEA

GO term: intracellular water homeostasis
A homeostatic process involved in the maintenance of a steady state level of water within a cell.
Identifier: GO:0009992
Synonyms: cellular water homeostasis
Parent terms: is a cell volume homeostasis; is a intracellular chemical homeostasis
